SLC39A6 (Homo sapiens): relations recorded in curated interaction databases

SLC39A6 interacts with ADAM30 (BioGRID) [PMID 33961781]; ARF6 (BioGRID) [PMID 34079125]; B3GAT1 (BioGRID) [PMID 34079125]; BCL2L2 (IntAct/BioGRID) [PMID 32296183]; BCL2L2-PABPN1 (IntAct/BioGRID) [PMID 32296183]; BRCA1 (BioGRID) [PMID 26831064]; C11orf52 (BioGRID) [PMID 34079125]; CANX (BioGRID) [PMID 35271311]; CAV1 (BioGRID) [PMID 34079125]; CD27 (BioGRID) [PMID 33961781]; CD81 (IntAct) [PMID 32900848]; CDC42 (BioGRID) [PMID 31871319]; CDH16 (BioGRID) [PMID 33961781]; CFTR (IntAct) [PMID 36012204]; CLEC2B (BioGRID) [PMID 33961781]; CNTNAP3 (BioGRID) [PMID 33961781]; COMTD1 (BioGRID) [PMID 26186194]; CTDSPL (IntAct/BioGRID) [PMID 27880917]; CXADR (BioGRID) [PMID 34079125]; DGCR2 (BioGRID) [PMID 33961781]; DHFR2 (BioGRID) [PMID 34079125]; DIRAS3 (BioGRID) [PMID 34079125]; DNAJC5 (BioGRID) [PMID 33957083]; ECEL1 (BioGRID) [PMID 33961781]; ELOVL5 (BioGRID) [PMID 34079125].
SLC39A6 interacts with ERGIC1 (BioGRID) [PMID 34079125]; EZR (BioGRID) [PMID 34079125]; F2RL1 (BioGRID) [PMID 33961781]; GABRE (BioGRID) [PMID 26186194]; GJA1 (BioGRID) [PMID 34079125]; GJD3 (BioGRID) [PMID 34079125]; GLRA2 (BioGRID) [PMID 26186194]; GNAI2 (BioGRID) [PMID 26186194]; GPR182 (BioGRID) [PMID 33961781]; GPR35 (BioGRID) [PMID 33961781]; GPR45 (BioGRID) [PMID 33961781]; GPRC5B (BioGRID) [PMID 33961781]; HCRTR2 (BioGRID) [PMID 33961781]; HLA-C (BioGRID) [PMID 33961781]; HLA-DRA (BioGRID) [PMID 33961781]; HLA-G (BioGRID) [PMID 33961781]; HNF4A (BIND) [PMID 14988562]; HRAS (IntAct/BioGRID) [PMID 30194290]; HTR2C (BioGRID) [PMID 33961781]; KCNJ2 (IntAct) [PMID 32541000]; KCNK3 (IntAct) [PMID 36012204]; KDM5B (BioGRID) [PMID 19336002]; KLK15 (BioGRID) [PMID 33961781]; KRAS (IntAct/BioGRID) [PMID 30194290, 34079125]; LAMP1 (BioGRID) [PMID 34079125].
SLC39A6 interacts with LAMP2 (BioGRID) [PMID 34079125]; LAMP3 (BioGRID) [PMID 34079125]; LAMTOR1 (BioGRID) [PMID 34079125]; LMAN1 (BioGRID) [PMID 34079125]; LPAR2 (BioGRID) [PMID 33961781]; LPCAT2 (BioGRID) [PMID 33961781]; LYN (BioGRID) [PMID 34079125]; LYPD6 (BioGRID) [PMID 26186194]; MAPT (IntAct) [PMID 35063084]; MARCKS (BioGRID) [PMID 34079125]; MAX (BIND) [PMID 12808131]; MFSD4A (BioGRID) [PMID 33961781]; MTNR1B (IntAct/BioGRID) [PMID 26514267]; MYC (BIND) [PMID 12808131]; NRAS (IntAct/BioGRID) [PMID 30194290]; OCLN (BioGRID) [PMID 34079125]; P2RX2 (BioGRID) [PMID 33961781]; P2RY10 (BioGRID) [PMID 33961781]; P2RY2 (BioGRID) [PMID 33961781]; P2RY8 (BioGRID) [PMID 33961781]; PANX1 (BioGRID) [PMID 34079125]; PCDHAC2 (BioGRID) [PMID 33961781]; PCDHB3 (BioGRID) [PMID 33961781]; PRG2 (BioGRID) [PMID 33961781]; RAB11A (BioGRID) [PMID 34079125].
SLC39A6 interacts with RAB2A (BioGRID) [PMID 34079125]; RAB35 (BioGRID) [PMID 34079125]; RAB4A (BioGRID) [PMID 34079125]; RAB5C (BioGRID) [PMID 34079125]; RAB9A (BioGRID) [PMID 34079125]; RAC1 (BioGRID) [PMID 31871319]; RAC2 (BioGRID) [PMID 31871319]; RAC3 (BioGRID) [PMID 31871319]; RETREG3 (IntAct/BioGRID) [PMID 32296183]; RHOA (BioGRID) [PMID 31871319]; RHOB (BioGRID) [PMID 31871319, 34079125]; RHOC (BioGRID) [PMID 31871319]; RHOD (BioGRID) [PMID 31871319]; RHOF (BioGRID) [PMID 31871319]; RHOG (BioGRID) [PMID 31871319]; RHOH (BioGRID) [PMID 31871319]; RHOJ (BioGRID) [PMID 31871319]; RHOQ (BioGRID) [PMID 31871319]; RHOU (BioGRID) [PMID 31871319]; RHOV (BioGRID) [PMID 31871319]; RND1 (BioGRID) [PMID 31871319]; RND2 (BioGRID) [PMID 31871319]; RND3 (BioGRID) [PMID 31871319]; RNF4 (BioGRID) [PMID 29180619]; S1PR4 (BioGRID) [PMID 33961781].
SLC39A6 interacts with SCARA3 (BioGRID) [PMID 26186194]; SDF2L1 (BioGRID) [PMID 33961781]; SEC62 (BioGRID) [PMID 34079125]; SLC10A6 (IntAct/BioGRID) [PMID 32296183]; SLC39A5 (IntAct/BioGRID) [PMID 28514442, 33961781]; SPINT2 (IntAct/BioGRID) [PMID 26186194, 28514442, 33961781]; SPP1 (BioGRID) [PMID 22779921]; SPRING1 (BioGRID) [PMID 33961781]; STX4 (BioGRID) [PMID 34079125]; STX7 (BioGRID) [PMID 34079125]; TAF1 (BIND) [PMID 12808131]; TGOLN2 (BioGRID) [PMID 35696571]; TMEM106A (BioGRID) [PMID 33961781]; TMEM17 (IntAct/BioGRID) [PMID 26638075]; TMEM216 (IntAct/BioGRID) [PMID 26638075]; TMEM31 (BioGRID) [PMID 32296183]; TNFRSF9 (BioGRID) [PMID 26186194]; WBP1 (BioGRID) [PMID 26186194]; ZFPL1 (BioGRID) [PMID 34079125].